Compound: Sudan I
Species: Homo sapiens
Database: DSigDB
Evidence: PubChem bioassay activity

Targets (3):
- AHR (aryl hydrocarbon receptor): AhR Potency (uM) 0.136854 uM; AhR Potency (uM) 1.31568 uM; Potency 3.0607 uM
- ESR1 (estrogen receptor 1): Potency 19.3115 uM; Potency 30.6379 uM
- NFE2L2 (NFE2 like bZIP transcription factor 2): Ratio Potency (uM) 1.86034 uM; Ratio Potency (uM) 2.72783 uM
